microRNA set: response to insecticide
Species: Homo sapiens
Database: miEAA, miRPathDB GO Biological process mature

microRNAs (2):
- hsa-miR-9-5p
- hsa-miR-3191-5p
